Gene set: TG(16:0/20:4(8Z,11Z,14Z,17Z)/22:2(13Z,16Z))
Species: Homo sapiens
Database: Harmonizome dataset HMDB Metabolites of Enzymes
Link: http://www.hmdb.ca/metabolites/HMDB44547
Set type: metabolite
Association: protein-metabolite associations by manual literature curation
Measurement: association by literature curation

Genes (34):
- APOA5 (apolipoprotein A5)
- CPT1A (carnitine palmitoyltransferase 1A)
- LIPF (lipase F, gastric type)
- APOC3 (apolipoprotein C3)
- APOA4 (apolipoprotein A4)
- PNPLA3 (patatin like domain 3, 1-acylglycerol-3-phosphate O-acyltransferase)
- SLC27A1 (solute carrier family 27 member 1)
- P4HB (prolyl 4-hydroxylase subunit beta)
- DGAT1 (diacylglycerol O-acyltransferase 1)
- MOGAT2 (monoacylglycerol O-acyltransferase 2)
- LIPE (lipase E, hormone sensitive type)
- CEL (carboxyl ester lipase)
- PNLIPRP1 (pancreatic lipase related protein 1)
- MGLL (monoglyceride lipase)
- PNLIP (pancreatic lipase)
- DGAT2 (diacylglycerol O-acyltransferase 2)
- PNLIPRP2 (pancreatic lipase related protein 2 (gene/pseudogene))
- APOE (apolipoprotein E)
- APOB (apolipoprotein B)
- LIPG (lipase G, endothelial type)
- MOGAT3 (monoacylglycerol O-acyltransferase 3)
- MTTP (microsomal triglyceride transfer protein)
- CES1 (carboxylesterase 1)
- LIPC (lipase C, hepatic type)
- CPT2 (carnitine palmitoyltransferase 2)
- CPT1B (carnitine palmitoyltransferase 1B)
- CETP (cholesteryl ester transfer protein)
- PNPLA4 (patatin like domain 4, phospholipase and triacylglycerol lipase)
- CD36 (CD36 molecule (CD36 blood group))
- PLB1 (phospholipase B1)
- LPL (lipoprotein lipase)
- LIPA (lipase A, lysosomal acid type)
- MOGAT1 (monoacylglycerol O-acyltransferase 1)
- APOA1 (apolipoprotein A1)
